Gene set: GOMF_CARBON_CARBON_LYASE_ACTIVITY
Species: Homo sapiens
Database: MSigDB 2026.2.Hs, GO molecular function
Description: carbon-carbon lyase activity
Exact source: GO:0016830

Members (54):
ACMSD, ACOD1, ALDOA, ALDOB, ALDOC, AMD1, AZIN1, AZIN2, BCKDHA, BKGD, CLYBL, COQ4, CSAD, DCPH1, DDC, DDT, DERA, ECHDC1, FAHD1, GAD1, GAD2, GADL1, GGCX, GOT1, HACL1,
HDC, HMGCL, HMGCLL1, HOGA1, ME1, ME2, ME3, MLYCD, MOCS1, MVD, NPL, ODC1, OGDH, PAICS, PCK1, PCK2, PDXDC1, PDXDC2P-NPIPB14P, PISD, PPCDC, SGPL1, SHMT1, SHMT2, TYW1, TYW1B,
UMPS, URAD, UROD, UXS1
